Disease: autosomal dominant intellectual developmental disorder 48
Species: Danio rerio
Database: Alliance of Genome Resources disease annotations
Description: An autosomal dominant intellectual developmental disorder that has material basis in heterozygous mutation in the RAC1 gene on chromosome 7p22.
Identifier: DOID:0080235
Synonyms: autosomal dominant mental retardation 48; INTELLECTUAL DISABILITY, AUTOSOMAL DOMINANT 48; MRD48; RAC1-RELATED CONDITION
Parent terms: is a autosomal dominant intellectual developmental disorder
Evidence codes: IEA electronic annotation

Associated genes (5):
- rac1a (Rac family small GTPase 1a): implicated via orthology, IEA based on RAC1 (Hsa), Rac1 (Dme)
- rac3b (Rac family small GTPase 3b): implicated via orthology, IEA based on Rac1 (Dme)
- rac2 (Rac family small GTPase 2): implicated via orthology, IEA based on Rac1 (Dme)
- rac1b (Rac family small GTPase 1b): implicated via orthology, IEA based on RAC1 (Hsa), Rac1 (Dme)
- rac3a (Rac family small GTPase 3a): implicated via orthology, IEA based on Rac1 (Dme)
